Disease: orofacial cleft 15
Species: Rattus norvegicus
Database: Rat Genome Database disease ontology annotations
Description: An orofacial cleft that has material basis in mutation in the DLX4 gene on chromosome 17q21.
Identifier: DOID:0080408
Synonyms: DLX4-RELATED CONDITION; OFC15
Parent terms: is a orofacial cleft
Evidence codes: ISO sequence orthology

Genes annotated directly (1):
- Dlx4 (distal-less homeobox 4): ISO from OMIM; ISO from ClinVar PMID:25741868
